Relations of Homo sapiens HEXIM1 in MSigDB transcription factor motif sets, through Pathway Commons

HEXIM1 has its expression controlled by AR; CDX2; CEBPA; CREB1; DDIT3; E4F1; FOXC1; FOXD3; FOXF2; FOXJ1; FOXN1; FOXO1; FOXO3; FOXO4; GTF2A1; GTF2A2; HNF1A; HNF4A; HSF1; HSF2; ITGAL; JUN; KAT2B; LEF1; MAZ.
HEXIM1 has its expression controlled by MECOM; MEF2A; MYB; MYOD1; MYOG; NFE2L1; NFE2L2; NKX2-1; NR1H4; NR3C1; NRF1; PITX2; POU2F1; PPARA; RXRA; SF1; SMAD1; SMAD3; SP1; SPZ1; SRF; SRY; TCF3; TEAD1; TEF.
HEXIM1 has its expression controlled by VDR; VSX1; ZEB1; ZHX2.